Relations of Homo sapiens AKR1C1 in curated interaction databases, through Pathway Commons

AKR1C1 interacts with AGR2 (BioGRID) [PMID 30575818, 31436131]; AKR1C2 (IntAct/BioGRID) [PMID 26186194, 28514442, 33961781]; AKR1C3 (IntAct/BioGRID) [PMID 26186194, 28514442, 33961781]; AKR1D1 (IntAct/BioGRID) [PMID 26186194, 28514442, 33961781]; BRD4 (BioGRID) [PMID 32416067]; COMMD8 (IntAct/BioGRID) [PMID 21900206]; FN1 (IntAct/BioGRID) [PMID 19738201]; FNDC5 (BioGRID) [PMID 33961781]; MAPK3 (IntAct/BioGRID) [PMID 18230642, 18624398]; MAPT (IntAct) [PMID 35063084]; PTPN3 (IntAct/BioGRID) [PMID 25416956, 32296183]; RAF1 (BioGRID) [PMID 36244648]; SPRED1 (IntAct) [PMID 32814053]; TFF3 (BioGRID) [PMID 20499178]; VCP (BioGRID) [PMID 35562734]; ZRANB1 (BioGRID) [PMID 35944360].